# Cytomegalovirus Infections

Organism: Homo sapiens
Source: Harmonizome dataset HuGE Navigator Gene-Phenotype Associations
Set type: phenotype
Association: gene-phenotype associations by automated GWAS curation
Measurement: genetic association by text-mining

A Herpesviridae infectious disease that results_in infection in animals and humans, has_agent Cytomegalovirus, which is transmitted_by contact with the infected person's bodily fluids or transmitted_by sexual contact, or transmitted_by blood transfusions.. Infection with CYTOMEGALOVIRUS, characterized by enlarged cells bearing intranuclear inclusions. Infection may be in almost any organ, but the salivary glands are the most common site in children, as are the lungs in adults. (Experimental Factor Ontology, EFO_0001062)

Genes (79):
- KIR2DL2 (killer cell immunoglobulin like receptor, two Ig domains and long cytoplasmic tail 2)
- CD14 (CD14 molecule)
- KIR3DP1 (killer cell immunoglobulin like receptor, three Ig domains pseudogene 1)
- TLR3 (toll like receptor 3)
- MICB (MHC class I polypeptide-related sequence B)
- IL6 (interleukin 6)
- GJB6 (gap junction protein beta 6)
- FCN2 (ficolin 2)
- KIR3DL3 (killer cell immunoglobulin like receptor, three Ig domains and long cytoplasmic tail 3)
- TLR1 (toll like receptor 1)
- IFNL3 (interferon lambda 3)
- IFNL4 (interferon lambda 4 (gene/pseudogene))
- HLA-DPB1 (major histocompatibility complex, class II, DP beta 1)
- SLC26A5 (solute carrier family 26 member 5)
- ZEB1 (zinc finger E-box binding homeobox 1)
- CD28 (CD28 molecule)
- KIR2DL5B (killer cell immunoglobulin like receptor, two Ig domains and long cytoplasmic tail 5B)
- IFNG (interferon gamma)
- MASP2 (MBL associated serine protease 2)
- VDR (vitamin D receptor)
- KIR2DL4 (killer cell immunoglobulin like receptor, two Ig domains and long cytoplasmic tail 4)
- MT-TS1 (mitochondrially encoded tRNA serine 1 (UCN))
- KIR2DS5 (killer cell immunoglobulin like receptor, two Ig domains and short cytoplasmic tail 5)
- TLR9 (toll like receptor 9)
- BMAL1 (basic helix-loop-helix ARNT like 1)
- ICOS (inducible T cell costimulator)
- IL2 (interleukin 2)
- SLC11A1 (solute carrier family 11 member 1)
- CCL2 (C-C motif chemokine ligand 2)
- KIR2DL5A (killer cell immunoglobulin like receptor, two Ig domains and long cytoplasmic tail 5A)
- CCR5 (C-C motif chemokine receptor 5)
- APOE (apolipoprotein E)
- ATM (ATM serine/threonine kinase)
- GJB3 (gap junction protein beta 3)
- KIR2DS1 (killer cell immunoglobulin like receptor, two Ig domains and short cytoplasmic tail 1)
- HLA-E (major histocompatibility complex, class I, E)
- AGBL1 (AGBL carboxypeptidase 1)
- HLA-A (major histocompatibility complex, class I, A)
- TLR7 (toll like receptor 7)
- KIR2DS2 (killer cell immunoglobulin like receptor, two Ig domains and short cytoplasmic tail 2)
- TNF (tumor necrosis factor)
- KIR2DL1 (killer cell immunoglobulin like receptor, two Ig domains and long cytoplasmic tail 1)
- IL10 (interleukin 10)
- TLR6 (toll like receptor 6)
- TLR10 (toll like receptor 10)
- CDH13 (cadherin 13)
- KIR3DL2 (killer cell immunoglobulin like receptor, three Ig domains and long cytoplasmic tail 2)
- HLA-G (major histocompatibility complex, class I, G)
- KIR3DL1 (killer cell immunoglobulin like receptor, three Ig domains and long cytoplasmic tail 1)
- HLA-C (major histocompatibility complex, class I, C)
- SNX29 (sorting nexin 29)
- KIR2DS3 (killer cell immunoglobulin like receptor, two Ig domains and short cytoplasmic tail 3)
- PDCD1 (programmed cell death 1)
- IKBKE (inhibitor of nuclear factor kappa B kinase subunit epsilon)
- HLA-B (major histocompatibility complex, class I, B)
- LILRB1 (leukocyte immunoglobulin like receptor B1)
- CYP3A5 (cytochrome P450 family 3 subfamily A member 5)
- IL1B (interleukin 1 beta)
- TLR2 (toll like receptor 2)
- HLA-DRB1 (major histocompatibility complex, class II, DR beta 1)
- IL12B (interleukin 12B)
- SLC26A4 (solute carrier family 26 member 4)
- HLA-DQA1 (major histocompatibility complex, class II, DQ alpha 1)
- ACKR1 (atypical chemokine receptor 1 (Duffy blood group))
- TLR4 (toll like receptor 4)
- KIR2DP1 (killer cell immunoglobulin like receptor, two Ig domains pseudogene 1)
- CXCL8 (C-X-C motif chemokine ligand 8)
- GJB2 (gap junction protein beta 2)
- KIR2DS4 (killer cell immunoglobulin like receptor, two Ig domains and short cytoplasmic tail 4 (gene/pseudogene))
- SMOC1 (SPARC related modular calcium binding 1)
- KLRC2 (killer cell lectin like receptor C2)
- MBL2 (mannose binding lectin 2)
- KIR2DL3 (killer cell immunoglobulin like receptor, two Ig domains and long cytoplasmic tail 3)
- IL1RN (interleukin 1 receptor antagonist)
- CTLA4 (cytotoxic T-lymphocyte associated protein 4)
- CD209 (CD209 molecule)
- HLA-DQB1 (major histocompatibility complex, class II, DQ beta 1)
- KIR3DS1 (killer cell immunoglobulin like receptor, three Ig domains and short cytoplasmic tail 1)
- CTNNA3 (catenin alpha 3)
